Organism: Homo sapiens
Source: Enrichr library Rummagene signatures
Set type: gene sets mined from supplementary tables of open-access papers
Resource: https://rummagene.com/

Labelled up (474):
ABHD18, ABL1, ABR, ACIN1, ACTN2, ACYP2, ADCY5, ADCY9, ADD2, ADGRL1, ADGRV1, AGO2, AGPAT4, AHCYL2, AJAP1, AKAP10, AKAP13, AKAP8L, ALG13, ALMS1, ANKFN1, ANKFY1, ANKRD12, ANKRD13C, ANKRD33B,
ANKRD42, AP3B2, APBB2, ARHGAP20, ARHGAP32, ARHGAP35, ARHGAP44, ARHGEF11, ARID1A, ARRB1, ASXL1, ATP1A1, ATP2B2, ATP6V1H, ATR, BABAM2, BDP1, BPTF, BRWD3, C2CD2, C2CD3, CACNA1A, CACNG8, CAMKK2, CAMTA1,
CCAR1, CCDC138, CCDC148, CCDC3, CCDC30, CCDC57, CCDC85A, CCNH, CCNT2, CD200, CD46, CDH12, CDK12, CDK13, CDK5RAP2, CDYL, CELF4, CENPP, CEP126, CEP192, CEP290, CEP295, CERS4, CFAP54, CHCHD6,
CHD1, CHD3, CHD6, CHD8, CLOCK, COBL, COL19A1, COL25A1, CPD, CPNE5, CREM, CRTC3, CSNK1G3, CSPP1, CTIF, CTNND2, CUL5, CYP7B1, DAB1, DCAF10, DCAF6, DCC, DCHS2, DDX50, DGKG,
DHX57, DHX9, DIAPH1, DIP2B, DLG2, DLG4, DMTN, DMXL2, DNAH6, DNM2, DOCK10, DPYSL5, DRC8, DZIP3, EFCAB6, EIPR1, ELAVL3, EMSY, ENSA, ENTPD3, EPB41L2, EPB41L4B, EPG5, EPHA6, FAM110B,
FAM117B, FAM120B, FAM120C, FAM193A, FAM222B, FAM78B, FBXL20, FBXO16, FBXW4, FCHO2, FGFR2, FILIP1L, FMN2, FNBP4, FOXJ3, FOXO3, FRAS1, FRMD4A, FRMD4B, FTO, GABBR1, GAK, GAP43, GATAD2B, GGA2,
GLS, GNG7, GPR137C, GPRASP1, GPRIN3, GRB10, GRIK5, GRIPAP1, GSG1L, GSPT1, GTF2I, HDAC9, HERC4, HGSNAT, HLTF, HMGN3, HS6ST3, HUWE1, HYCC2, ICA1L, ICE1, INPP4B, INTU, IQSEC2, JPH4,
KAZN, KCMF1, KCNH1, KCNH7, KCNN3, KDM6A, KHDRBS2, KLHDC10, KLHL13, KLHL23, KLHL29, L3MBTL4, LIMCH1, LMF1, LMTK2, LMTK3, LNX1, LRFN5, LRRC4B, LYST, MACO1, MACROD2, MAGED1, MAML3, MAP3K2,
MAP4, MAPK1, MAPRE3, MARK2, MARK4, MAST2, MAT2A, MAX, MBD2, MBD5, MCPH1, ME2, MECP2, MED15, METTL15, METTL15P1, MFHAS1, MGAT5, MINK1, MIPOL1, MOSMO, MPHOSPH9, MSH2, MTCL1, MTDH,
MTREX, MTUS2, MYO16, MYO1D, MYRIP, N4BP2, N4BP2L1, N4BP2L2, NAA16, NAALAD2, NALF1, NCAPD3, NCOR1, NDFIP1, NDST3, NEDD4L, NEK10, NIN, NIPAL2, NIPBL, NKAIN3, NMD3, NME5, NMNAT2, NOS1AP,
NOVA2, NPAT, NRF1, NRG3, NRXN2, NSD1, NSD2, NSG2, NUFIP2, OCRL, OGA, ORC4, OSBPL8, PACS1, PACSIN1, PAIP2, PAPOLA, PCBP3, PCLO, PCSK6, PDE4A, PDE4B, PDZD2, PEG3, PELI1,
PEX3, PGAP1, PHACTR4, PHC2, PHC3, PITPNM2, PJA2, PKIG, PKNOX2, PLCG2, PLD3, PLEC, PLEKHA1, PLEKHA6, POLB, PPARGC1B, PPM1E, PPP2R2B, PPP2R2C, PPP2R3A, PPP3CC, PPP4R3B, PREPL, PRKACB, PRKCG,
PRKG1, PRMT2, PRPF40B, PTK2B, PTPN9, PURG, R3HDM2, RAB1A, RAB27B, RAB6B, RABEP1, RAI1, RALGAPA2, RANBP2, RANBP9, RAP1A, RAP1GAP, RASA1, RASAL2, RBM20, RBM25, RBM5, RFX7, RGL1, RGS6,
RGS7BP, RIC3, RIC8B, RIMS1, RIPOR2, RNF115, RNF157, RNF24, RPRD2, RPS6KA2, RTN3, RUFY2, S100PBP, SAFB, SAFB2, SAMD4B, SAMD5, SCARB1, SCLT1, SCMH1, SCN1A, SDCCAG8, SECISBP2L, SEZ6L2, SGIP1,
SGK1, SGPP2, SGSM1, SGSM2, SHANK1, SHANK3, SIL1, SIMC1, SIPA1L3, SLC22A17, SLC24A2, SLC24A3, SLC25A23, SLC25A27, SLC35F4, SLC7A6, SLC8A1, SLC9A9, SLIT1, SLIT2, SLTM, SMAD2, SMYD3, SNAPC3, SND1,
SNRNP70, SON, SORCS1, SORT1, SPECC1, SPIDR, SPIN1, SPTB, SPTBN2, SRRM2, SRRM3, SRRM4, SSH1, SSH2, ST6GALNAC5, ST8SIA3, STAG1, STAT5B, STRIP2, STX6, SUSD1, SUZ12, SYN1, SYN2, SYNGAP1,
SYNPR, SYT16, TACC2, TAF1D, TANGO6, TCAF1, TCF4, TERF1, TET3, TFCP2, TFDP2, THRB, THSD7A, TMED8, TMEM120B, TMEM132D, TMEM232, TNK2, TNPO3, TNR, TNRC18, TPST1, TRIM33, TRIM37, TRIM44,
TSC1, TSC22D1, TSGA10, TSLIG1, TSPYL2, TTC19, TTLL11, UBE3A, UBR3, UBR4, UBXN4, ULK4, UNC13A, UNC13C, UPF3A, UPP2, URGCP, USP11, USP36, USP37, USP9Y, UTY, VPS13B, VPS54, WDR19,
WDR33, WIPF2, WSCD2, WWC2, YY1, ZBTB20, ZC3H6, ZDBF2, ZDHHC2, ZER1, ZFHX2, ZFP90, ZFR, ZFR2, ZFYVE28, ZHX2, ZHX3, ZKSCAN1, ZMYM2, ZMYM4, ZRANB3, ZSCAN18, ZSWIM6, ZYG11B

Gene set: PMC9929086-41421 2022 506 MOESM9 ESM.xlsx-Mammal UP-Up-regulated Genes In Mammalian CEA Neurons Compared To Chicken CEA-like Neurons Related To Fig 5
Study: PMC9929086
